Organism: Nakaseomyces glabratus CBS 138
Source: Gene Ontology annotations
Aspect: molecular function
Evidence codes: IEA electronic annotation

Genes annotated directly (1):
- CAGL0J04268g: enables, IEA

GO term: acetate CoA-transferase activity
Catalysis of the reaction: an acyl-CoA + acetate = a carboxylate + acetyl-CoA.
Identifier: GO:0008775
Parent terms: is a CoA-transferase activity
